Organism: Rattus norvegicus
Source: Alliance of Genome Resources disease annotations
Evidence codes: IEA electronic annotation

Associated genes (1):
- Eif3f (eukaryotic translation initiation factor 3, subunit F): implicated via orthology, IEA based on EIF3F (Hsa)

Disease: autosomal recessive intellectual developmental disorder 67
An autosomal recessive intellectual developmental disorder that has material basis in homozygous mutation or compound heterozygous mutation in the EIF3F gene on chromosome 11p15.
Identifier: DOID:0081228
Synonyms: EIF3F-RELATED CONDITION; Mental Retardation, Autosomal Recessive 67; MRT67
Parent terms: is a autosomal recessive intellectual developmental disorder
